positive regulation of transcription from RNA polymerase II promoter by glucose
Canis lupus familiaris, Gene Ontology annotations

Any process involving glucose that activates or increases the rate of transcription from an RNA polymerase II promoter.

Identifier: GO:0000432
Synonyms: up regulation of transcription from RNA polymerase II promoter by glucose; up-regulation of transcription from RNA polymerase II promoter by glucose; upregulation of transcription from RNA polymerase II promoter by glucose
Parent terms: is a regulation of transcription from RNA polymerase II promoter by glucose; is a carbon catabolite activation of transcription from RNA polymerase II promoter; is a positive regulation of transcription by glucose
Aspect: biological process
Evidence codes: IEA electronic annotation

Genes annotated directly (2):
- MLXIPL (MLX interacting protein like): involved in, IEA
- OGT (O-linked N-acetylglucosamine (GlcNAc) transferase): involved in, IEA
